Organism: Rattus norvegicus
Source: SMPDB, Enrichment Map gene sets
Note: members projected from human orthologs

Genes (39):
Abcc8, Abcc9, Adrb1, Atp1a1, Atp1a2, Atp1a3, Atp1a4, Atp1b1, Atp1b2, Atp1b3, Atp2a2, Cacna1c, Cacna1g, Cacna1h, Cacna2d2, Cacnb1, Chrm2, Dlg1, Fxyd2, Hcn4, Kcna5, Kcnd3, Kcne1, Kcne2, Kcnh2,
Kcnj11, Kcnj2, Kcnj3, Kcnj4, Kcnj5, Kcnj8, Kcnk1, Kcnq1, Prkaca, Scn5a, Slc8a1, Snta1, Sntb1, Tpm2

Pathway: Nitrendipine Action Pathway
Identifier: SMP0000382
